Organism: Homo sapiens
Source: Harmonizome dataset PFOCR Pathway Figure Associations 2024
Set type: pathway
Association: protein-pathway associations extracted from figures in published literature
Measurement: association by literature curation

Genes (12):
- CDC42 (cell division cycle 42)
- CREB5 (cAMP responsive element binding protein 5)
- HGF (hepatocyte growth factor)
- IGF1 (insulin like growth factor 1)
- INS (insulin)
- INSR (insulin receptor)
- MAP3K3 (mitogen-activated protein kinase kinase kinase 3)
- MTOR (mechanistic target of rapamycin kinase)
- PREX1 (phosphatidylinositol-3,4,5-trisphosphate dependent Rac exchange factor 1)
- PTPN1 (protein tyrosine phosphatase non-receptor type 1)
- RAC1 (Rac family small GTPase 1)
- RHO (rhodopsin)

Set: PMC3110938__F2
Genome-wide dissection of microRNA functions and co-targeting networks using gene-set signatures (Pathway Figure Optical Character Recognition, )
Study: PMC3110938
Link: https://pfocr.wikipathways.org/figures/PMC3110938__F2.html
